Organism: Homo sapiens
Source: Probes & Drugs

Targets (8):
- KDM4E (lysine demethylase 4E): biochemical pActivity 4.5
- TDP1 (tyrosyl-DNA phosphodiesterase 1): biochemical pActivity 4.65
- CYP3A4 (cytochrome P450 family 3 subfamily A member 4): biochemical pActivity 5.6
- CYP2C19 (cytochrome P450 family 2 subfamily C member 19): biochemical pActivity 6.0
- CYP1A2 (cytochrome P450 family 1 subfamily A member 2): biochemical pActivity 4.8
- LEF: biochemical pActivity 4.9
- CYP2C9 (cytochrome P450 family 2 subfamily C member 9): biochemical pActivity 5.3
- ALDH1A1 (aldehyde dehydrogenase 1 family member A1): biochemical pActivity 4.7

Compound: SC-9
